Organism: Mus musculus
Source: miEAA, GO Annotations indirect mature

microRNAs (29):
- mmu-miR-669b-5p
- mmu-miR-466i-3p
- mmu-let-7b-5p
- mmu-miR-466o-3p
- mmu-miR-30c-5p
- mmu-miR-290a-5p
- mmu-miR-3110-5p
- mmu-miR-362-3p
- mmu-miR-466m-3p
- mmu-miR-5101
- mmu-miR-541-5p
- mmu-miR-384-5p
- mmu-miR-329-3p
- mmu-miR-3082-5p
- mmu-miR-590-3p
- mmu-miR-30a-5p
- mmu-miR-3079-5p
- mmu-miR-1954
- mmu-miR-3472
- mmu-miR-5125
- mmu-miR-3059-5p
- mmu-miR-3970
- mmu-miR-292a-5p
- mmu-miR-466f-3p
- mmu-miR-149-5p
- mmu-miR-30b-5p
- mmu-miR-30e-5p
- mmu-miR-30d-5p
- mmu-miR-3471

microRNA set: glycosylphosphatidylinositol-N-acetylglucosaminyltransferase (GPI-GnT) complex (GO:0000506)
